Organism: Rattus norvegicus
Source: Alliance of Genome Resources disease annotations
Evidence codes: IEA electronic annotation

Associated genes (2):
- Il1b (interleukin 1 beta): marker via orthology, IEA based on IL1B (Hsa)
- Tnf (tumor necrosis factor): marker via orthology, IEA based on TNF (Hsa)

Further genes annotated to more specific terms (1):
- Mbl2 (mannose binding lectin 2)

Disease: vulvitis
A vulvar disease that is characterized by inflammation of the vulva.
Identifier: DOID:3901
Synonyms: vulvitides
Parent terms: is a vulvar disease
Child terms with annotated genes: vulvovaginitis (1)
